# SRSF7

Organism: Homo sapiens
Source: miEAA, NPInter precursor

microRNAs (4):
- hsa-mir-181c
- hsa-mir-181d
- hsa-mir-320a
- hsa-mir-421
